# IL12A-AS1

Organism: Homo sapiens
Source: Enrichr library lncHUB lncRNA Co-Expression
Set type: genes whose expression correlates most with the named gene across public RNA-seq samples
Resource: https://amp.pharm.mssm.edu/lnchub/

Genes (100):
- SEC31B (SEC31 homolog B, COPII component)
- RGS18 (regulator of G protein signaling 18)
- SPN (sialophorin)
- GOLGA8J (golgin A8 family member J)
- PRDM2 (PR/SET domain 2)
- GOLGA8Q (golgin A8 family member Q)
- C11orf21 (chromosome 11 open reading frame 21)
- TESPA1 (thymocyte expressed, positive selection associated 1)
- RPAP2 (RNA polymerase II associated protein 2)
- ANKRD28 (ankyrin repeat domain 28)
- CCDC62 (coiled-coil domain containing 62)
- S100Z (S100 calcium binding protein Z)
- PLPPR3 (phospholipid phosphatase related 3)
- CD33 (CD33 molecule)
- RNF24 (ring finger protein 24)
- TARBP1 (tRNA guanosine 2 -O-methyltransferase TARBP1)
- DOCK8 (dedicator of cytokinesis 8)
- GAB3 (GRB2 associated binding protein 3)
- GCSAML (germinal center associated signaling and motility like)
- C3orf80 (chromosome 3 open reading frame 80)
- EBLN2 (endogenous Bornavirus like nucleoprotein 2)
- ATG16L2 (autophagy related 16 like 2)
- OR2G2 (olfactory receptor family 2 subfamily G member 2)
- NKTR (natural killer cell triggering receptor)
- TEC (tec protein tyrosine kinase)
- GOLGA8T (golgin A8 family member T)
- HEATR5B (HEAT repeat containing 5B)
- KRABD2 (KRAB domain containing 2)
- GPR174 (G protein-coupled receptor 174)
- HSH2D (hematopoietic SH2 domain containing)
- ADGRG5 (adhesion G protein-coupled receptor G5)
- IL12A (interleukin 12A)
- CARD8 (caspase recruitment domain family member 8)
- TEX52 (testis expressed 52)
- TTC24 (tetratricopeptide repeat domain 24)
- SPDYE17 (speedy/RINGO cell cycle regulator family member E17)
- ZNF445 (zinc finger protein 445)
- TXK (TXK tyrosine kinase)
- NPIPB5 (nuclear pore complex interacting protein family member B5)
- ARID1B (AT-rich interaction domain 1B)
- SPDYE8 (speedy/RINGO cell cycle regulator family member E8)
- ANKRD63 (ankyrin repeat domain 63)
- GOLGA8N (golgin A8 family member N)
- GOLGA8R (golgin A8 family member R)
- MSI2 (musashi RNA binding protein 2)
- PLCB2 (phospholipase C beta 2)
- CCDC200 (coiled-coil domain containing 200)
- BAHCC1 (BAH domain and coiled-coil containing 1)
- USP15 (ubiquitin specific peptidase 15)
- IRGM (immunity related GTPase M)
- DYTN (dystrotelin)
- RAB37 (RAB37, member RAS oncogene family)
- TAS2R41 (taste 2 receptor member 41)
- ADGRE2 (adhesion G protein-coupled receptor E2)
- SPNS3 (SPNS lysolipid transporter 3, sphingosine-1-phosphate (putative))
- ARRDC5 (arrestin domain containing 5)
- PLEK (pleckstrin)
- NFE2 (nuclear factor, erythroid 2)
- GOLGA8O (golgin A8 family member O)
- SLFN14 (schlafen family member 14)
- MPHOSPH9 (M-phase phosphoprotein 9)
- SPDYE21 (speedy/RINGO cell cycle regulator family member E21)
- RUNX1 (RUNX family transcription factor 1)
- FAM186B (family with sequence similarity 186 member B)
- C16orf54 (chromosome 16 open reading frame 54)
- LAIR1 (leukocyte associated immunoglobulin like receptor 1)
- OR2G3 (olfactory receptor family 2 subfamily G member 3)
- PRSS57 (serine protease 57)
- DMXL2 (Dmx like 2)
- TSSK4 (testis specific serine kinase 4)
- NCKAP1L (NCK associated protein 1 like)
- GOLGA8S (golgin A8 family member S)
- OGT (O-linked N-acetylglucosamine (GlcNAc) transferase)
- ZNF70 (zinc finger protein 70)
- PNISR (PNN interacting serine and arginine rich protein)
- TSPAN32 (tetraspanin 32)
- TAS2R10 (taste 2 receptor member 10)
- IGSF10 (immunoglobulin superfamily member 10)
- SPDYE9 (speedy/RINGO cell cycle regulator family member E9)
- KMT2D (lysine methyltransferase 2D)
- FAM117A (family with sequence similarity 117 member A)
- ZNF660 (zinc finger protein 660)
- SMC4 (structural maintenance of chromosomes 4)
- PRTN3 (proteinase 3)
- RNF220 (ring finger protein 220)
- GAPT (GRB2 binding adaptor protein, transmembrane)
- ATP8B4 (ATPase phospholipid transporting 8B4 (putative))
- CCL1 (C-C motif chemokine ligand 1)
- ZNF852 (zinc finger protein 852)
- LRRC63 (leucine rich repeat containing 63)
- PGBD4 (piggyBac transposable element derived 4)
- HOXA6 (homeobox A6)
- GOLGA8M (golgin A8 family member M)
- NUTM2G (NUT family member 2G)
- PIK3R6 (phosphoinositide-3-kinase regulatory subunit 6)
- HNRNPH1 (heterogeneous nuclear ribonucleoprotein H1)
- NPIPB9 (nuclear pore complex interacting protein family member B9)
- FLT3 (fms related receptor tyrosine kinase 3)
- GOLGA8H (golgin A8 family member H)
- GOLGA8K (golgin A8 family member K)
